# MP:0011630 increased mitochondria size

Organism: Mus musculus
Source: Enrichr library MGI Mammalian Phenotype 2017
Set type: genes associated with a phenotype

Genes (15):
Afg3l2, Bcs1l, Cbl, Cd44, Cdk5rap1, Cisd2, Clpp, Des, Dnm1l, Gdap1, Ncoa3, Oma1, Polg, Rnaseh1, Them5
